Organism: Schizosaccharomyces pombe
Source: PomBase single-locus phenotype annotations

Genes whose perturbation gives this phenotype (9):
- atg22 (vacuolar amino acid transmembrane transporter Atg22): atg22delta (deletion, Substance quantification) PMID:21307582
- atp12 (F1-ATPase chaperone Atp12): atp12delta (deletion, Substance quantification) PMID:32896087
- cbp3 (ubiquinol cytochrome-c reductase assembly protein Cbp3): cbp3delta (deletion, Substance quantification) PMID:32896087
- cbp8 (protein Cbp8): cbp8delta (deletion, Substance quantification) PMID:32896087
- mss1 (GTPase mss1): mss1delta (deletion, Substance quantification) PMID:32896087
- ppr8 (PPR repeat-containing protein Ppr8): ppr8delta (deletion, Substance quantification) PMID:32896087
- tsc1 (Rheb GAP, hamartin Tsc1): tsc1delta (deletion, Substance quantification) PMID:14718525
- tsc2 (Rheb GAP, tuberin Tsc2): tsc2delta (deletion, Substance quantification) PMID:14718525
- vma1 (V-type ATPase V1 domain-containing subunit A): vma1delta (deletion, Substance quantification) PMID:19734666

Further genes annotated to more specific terms (1):
- avt3 (vacuolar amino acid transmembrane transporter Avt3)

Phenotype: decreased cellular arginine level
A cell phenotype observed in the vegetative growth phase of the life cycle in which the amount of L-arginine measured in the cell is lower than normal.
Identifier: FYPO:0001621
Synonyms: decreased cellular arginine level during vegetative growth; decreased cellular L-arginine level; decreased level of arginine in cell; reduced cellular arginine level; reduced level of arginine in cell
Parent terms: is a decreased level of substance in cell during vegetative growth
Child terms with annotated genes: decreased vacuolar arginine level (3)
